DNA strand exchange activity
Rattus norvegicus, Gene Ontology annotations

Catalysis of the identification and base-pairing of homologous sequences between single-stranded DNA and double-stranded DNA.

Identifier: GO:0000150
Synonyms: recombinase activity
Parent terms: is a catalytic activity, acting on DNA
Aspect: molecular function
Evidence codes: IBA biological aspect of ancestor; IEA electronic annotation; ISO sequence orthology

Genes annotated directly (2):
- Rad51 (RAD51 recombinase): enables, IEA; ISO
- Dmc1 (DNA meiotic recombinase 1): enables, IEA; IBA; ISO
